Organism: Homo sapiens
Source: Harmonizome dataset COMPARTMENTS Text-mining Protein Localization Evidence Scores 2025
Set type: cellular component
Association: protein-cellular component associations from automated text-mining of biomedical literature
Measurement: association by text-mining

Genes (424):
GGPS1, DET1, GLIS3, YME1L1, GDPGP1, BFSP2, FBN1, APEX1, PRH1, COQ8A, PRH2, MYB, ADCK2, DGAT1, COQ8B, PRODH, TRO, DGAT2, ADCK1, HBS1L, PIF1, LOC102724560, NDC1, LYZL6, SLC6A8,
COQ3, BLVRB, TXN2, DDB1, CHRDL2, TTPA, MBOAT2, BCKDHA, SNRK, HSPA4, PXDNL, PXDN, CYP26A1, CLPP, IDI2, GSR, LOX, EBF2, PCDHGA5, PPP4R3B, AGPAT1, CRYZ, ATAT1, FBF1, SP100,
GABARAPL2, FBN2, PPTC7, GABARAPL1, TMEM115, CLPS, UGP2, FDFT1, BSCL2, PPP3R2, COQ5, GPR152, GGH, ACSL1, ALAD, JMJD7, PRPF19, GLUL, HSPD1, AGPAT2, PCDHB16, ATG7, ATXN10, IDI1, COQ7,
COQ4, EEF1B2, SEC14L1, TKTL2, GPAT2, ADCY10, PRPS1L1, COQ9, HPGDS, CARD16, ZNF346, GOLPH3, ACCSL, ACSL6, GOLT1A, TKTL1, CRY2, ALDH18A1, ACOX1, TKT, SLC35A2, ABHD5, SPATA12, VCP, PCDHB11,
TCF15, COQ6, PDSS1, ETF1, WIPI1, OXSM, ZNF644, SRP54, EBF3, FDPS, PLPP2, ADGRL1, HSP90AB1, PROCR, EEF1A1, FKBP2, CPM, FITM2, GAPDH, CUL4B, HSP90AA1, BCO1, CHPT1, WLS, SFRP4,
CHORDC1, BTN3A3, SEC14L5, F9, SDR42E1, DAGLB, LYL1, PLIN1, GPX2, GLO1, CHMP1A, PSMD5, EBF1, HAO1, ENTPD4, MAPK4, EEF1A2, FA2H, GLRX, NFYB, ACAA1, CUL4A, ADGRL3, EDF1, SLCO6A1,
ACSL5, PPOX, CRY1, AMY2B, FECH, LOC112694756, SFTPA1, R3HCC1L, DHDDS, CLPB, GABARAP, LIPC, HMBS, AKR1B10, GPX5, DNAL1, ACSL3, PLPP3, AMY1B, SLC11A1, AASDH, TYRP1, AMY2A, SFTPA2, GPX3,
SHROOM2, ARHGEF9, COQ2, MSL2, ADCK5, MTR, NXNL2, GPX6, GPX8, TSPO, GPX7, CCL14, LOXL4, EFEMP1, SCD, PRDX5, HSPB6, SLC38A5, CIRBP, ODF1, KDELR1, ASMT, DTL, FKBP6, SLC50A1,
CYP24A1, RLBP1, MYC, POU2F3, PREB, OAF, PKNOX1, NRIP1, PNLIP, SEC14L3, HS1BP3, PRMT9, AHCYL2, ALDH3B1, EARS2, PROS1, TAC4, ATP5IF1, NUS1, GDAP2, AKR1C1, CA3, MTERF1, SLC38A3, CMSS1,
ATG3, ZNF12, AHCY, MPC1, SLC38A1, BBX, SEC14L4, BANF1, KTI12, EDC4, TMEM39A, CCDC192, CALM3, FSD2, MYBL2, CEPT1, MYBPH, CDIPT, MCAT, AGFG1, PLS3, LDAF1, SLIRP, KLF6, LPCAT3,
PEX11A, ST13, GSX1, PLAT, ASIC3, SOAT1, PHGDH, GPAM, MIOX, RTN2, ATG12, MORC4, OPN1MW3, POFUT3, GBX1, PSCA, AGL, TBX22, HMGCR, LIPF, CYB5R5, CSNK2A3, RHOD, HSD17B12, PIK3R4,
HIGD1C, PKM, PRMT2, HTATIP2, CSNK2A2, CCDC62, BBS1, BPNT1, TMPRSS4, NUDT4, MAP1LC3B, IGSF8, FDXR, SERP2, PFKL, SEMA4F, PSORS1C2, CD48, CYB5R4, NHS, GIPC1, PLIN2, TWIST1, CYB5R2, JMJD4,
ABCC1, WBP4, UST, MAP3K1, PNPT1, PYDC1, SLC35B3, HMOX1, TRIM25, KAT6B, NPBWR1, BNIP1, CPOX, IDH1, CCL13, MED25, RAP2A, AHCYL1, AMIGO1, LIPH, CYB5R1, CLPX, NUCB1, ATOX1, PNLIPRP1,
SAMM50, MTERF2, ALDH3B2, NOM1, LRRFIP1, FUT5, KPNA3, NAA15, ASS1, PXMP4, ACAA2, ALDH3A2, PCYOX1, RPL12, GUSB, ABCA3, CHMP1B, ALDH8A1, PNPLA2, PGGT1B, RUMY1, DDX5, UROD, LAP3, CALML3,
PFKM, HSPB8, SAR1A, AWAT1, BRD1, GRAMD1A, SEC24B, SQLE, POFUT4, PEX2, SHMT1, SGMS2, DHRS2, ABCC3, MT1E, KRT3, MVD, PCBP4, FHDC1, FAM170A, SDCBP, PLEK, ENO4, TRIM33, HMGA1,
DAD1, UBAC2, MMP10, NXN, WIPI2, PMVK, TOM1L2, ABHD4, MOCOS, GSTO1, FUT2, MAP1LC3B2, HADHB, MMP11, LGALS1, MRPL1, FRZB, BCL11B, ALDH4A1, MRS2, GFM1, PPP3R1, BHMT2, CYB5B, BBOX1,
ACSL4, PPA1, IDH2, MRPL11, POTEF, UBAP2, ACSF3, CYB5A, SAMHD1, PLA1A, RB1, MGAM, TBL1X, BCL3, RIOX2, TGM7, EPRS1, MSMB, MCF2L, CYB5R3, LGALS4, TPSAB1, SEC13, ATG4A

Set: Plastoglobule
A lipoprotein particle present in chloroplasts. They are rich in non-polar lipids (triglycerides, esters) as well as in prenylquinones, plastoquinone and tocopherols. Plastoglobules are often associated with thylakoid membranes, suggesting an exchange of lipids with thylakoids. (Gene Ontology, GO_0010287)
Link: http://amigo.geneontology.org/amigo/term/GO:0010287
